Golgi localization
Danio rerio, Gene Ontology annotations

Any process in which the Golgi is transported to, and/or maintained in, a specific location within the cell.

Identifier: GO:0051645
Synonyms: establishment and maintenance of Golgi localization; Golgi apparatus localization; Golgi body localization; Golgi localisation
Parent terms: is a organelle localization
Child terms with annotated genes: establishment of Golgi localization (1); maintenance of Golgi location (1)
Aspect: biological process
Evidence codes: IEA electronic annotation

Genes annotated directly (1):
- stk25b (serine/threonine kinase 25b): involved in, IEA

Further genes annotated to more specific terms (2):
- arhgap21b (Rho GTPase activating protein 21b)
- tbccd1 (TBCC domain containing 1)
